GO term: 5'-3' RNA exonuclease activity
Species: Gallus gallus
Database: Gene Ontology annotations
Description: Catalysis of the sequential cleavage of mononucleotides from a free 5' terminus of an RNA molecule.
Identifier: GO:0004534
Synonyms: 5'-3' exoribonuclease activity
Parent terms: is a 5'-3' exonuclease activity; is a RNA exonuclease activity, producing 5'-phosphomonoesters
Aspect: molecular function
Evidence codes: IBA biological aspect of ancestor; IEA electronic annotation

Genes annotated directly (6):
- PLD4 (phospholipase D family member 4): enables, IEA
- PLD3 (phospholipase D family member 3): enables, IEA
- DCP2 (decapping mRNA 2): enables, IEA
- CPSF3 (cleavage and polyadenylation specific factor 3): enables, IBA; IEA
- XRN2 (5'-3' exoribonuclease 2): enables, IEA; IBA
- XRN1 (5'-3' exoribonuclease 1): enables, IBA; IEA
